PIN-like domain superfamily
Homo sapiens, HGNC gene groups

Identifier: HGNC group 3424
Child terms with annotated genes: Rad2/XPG endonuclease family (4)

Members (9):
- UTP23 (UTP23 small subunit processome component)
- FAM120B (family with sequence similarity 120 member B)
- SWT1 (SWT1 RNA endoribonuclease homolog)
- SMG6 (SMG6 nonsense mediated mRNA decay factor)
- FCF1 (FCF1 rRNA-processing protein)
- FAM120A (family with sequence similarity 120 member A)
- FAM120C (family with sequence similarity 120 member C)
- ASTE1 (asteroid structure-specific endonuclease 1)
- DIS3 (DIS3 exosome endoribonuclease and 3'-5' exoribonuclease)

Further genes annotated to more specific terms (4):
EXO1 ERCC5 GEN1 FEN1
